Organism: Homo sapiens
Source: GenCC gene-disease validity submissions

Genes (1):
- TERT (telomerase reverse transcriptase): limited (autosomal dominant, Ambry Genetics); limited (autosomal dominant, Labcorp Genetics (formerly Invitae)) PMID:20871597 PMID:22037553

Disease: melanoma, cutaneous malignant, susceptibility to, 9
Identifier: MONDO:0014056
